Organism: Homo sapiens
Source: miEAA, NPInter mature

microRNAs (2):
hsa-miR-106a-3p, hsa-miR-6893-3p

microRNA set: RP5-1050D4.3
